GO term: L-aspartate N-acetyltransferase activity
Species: Xenopus tropicalis
Database: Gene Ontology annotations
Description: Catalysis of the reaction: L-aspartate + acetyl-CoA = N-acetyl-L-aspartate + CoA + H+.
Identifier: GO:0017188
Synonyms: acetyl-CoA:L-aspartate N-acetyltransferase activity; aspartate N-acetyltransferase activity
Parent terms: is a L-amino-acid N-acetyltransferase activity
Aspect: molecular function
Evidence codes: IBA biological aspect of ancestor; IEA electronic annotation; ISS sequence or structural similarity

Genes annotated directly (1):
- nat8l (N-acetyltransferase 8 like): enables, IEA; ISS; IBA
